microRNA set: DNPEP
Species: Homo sapiens
Database: miEAA, NPInter mature

microRNAs (13):
hsa-miR-346, hsa-miR-3202, hsa-miR-3161, hsa-miR-1200, hsa-miR-30b-3p, hsa-miR-151a-3p, hsa-miR-4288, hsa-miR-149-3p, hsa-miR-4324, hsa-miR-1301-3p, hsa-miR-1290, hsa-miR-328-3p, hsa-miR-632
